GO term: negative regulation of mesenchymal cell proliferation involved in ureter development
Species: Bos taurus
Database: Gene Ontology annotations
Description: Any process that decreases the frequency, rate or extent of mesenchymal cell proliferation that contributes to the progression of the ureter gland over time. A mesenchymal cell is a cell that normally gives rise to other cells that are organized as three-dimensional masses, rather than sheets.
Identifier: GO:0072200
Parent terms: is a negative regulation of developmental process; is a negative regulation of multicellular organismal process; is a negative regulation of mesenchymal cell proliferation
Regulates: negatively regulates mesenchymal cell proliferation involved in ureter development
Aspect: biological process
Evidence codes: IEA electronic annotation; ISS sequence or structural similarity

Genes annotated directly (1):
- BMP4 (bone morphogenetic protein 4): involved in, IEA; ISS
